Organism: Homo sapiens
Source: Enrichr library Rummagene transcription factors
Set type: gene sets mined from supplementary tables of open-access papers
Resource: https://rummagene.com/

Genes (91):
AASDH ACADVL ADAMTS7 ANGPT1 ANKRD28 ANKRD54 ARHGEF37 ATP2C2 B3GNT3 C1RL CACNA1H CAPRIN2 CAVIN1 CELSR1 CEP250 CFTR CHST11 CIZ1 COQ2 CYB5R5 DCTN1 DOCK8 EMP2 EPHA2 EVA1C
FAM174B GRIN2A H1-0 HNRNPA3 HNRNPLL HPD HPSE IKBIP KDM4A KLHDC8B LAMB2 LARGE1 LCN2 LXN MAP4 MAST2 MFSD1 MTREX MYL6 NDE1 NDP NFE2L2 NLRC4 NPTX1 NUMA1
PAICS PCDHGC5 PLAC8 PLEKHA6 PPP1R14A PSMD4 R3HCC1 RABGAP1 RAP1B RAP1BL RARRES1 RBP4 RERG RFX5 RHEB RNF149 RNF214 RORC SFMBT2 SGSM3 SLC37A3 SMARCAD1 SMG6 SRP19 ST3GAL3
SVIL TAGLN TGM2 TINAGL1 TMED10 TMEM139 TNS1 TOM1L2 TOMM20 TUBG2 TUFT1 WDR86 ZFP36L2 ZNF207 ZNF358 ZYX

Gene list: PMC9988762-43032 2022 1002 MOESM1 ESM.xlsx-Integrate DEGs PGR Lost Sites-Gene Symbol PGR
Study: PMC9988762
